microRNA set: NONMMUG010238
Species: Mus musculus
Database: miEAA, NPInter precursor

microRNAs (2):
mmu-mir-29a, mmu-mir-212
